GO term: regulation of translational fidelity
Species: Arabidopsis thaliana
Database: Gene Ontology annotations
Description: Any process that modulates the ability of the translational apparatus to interpret the genetic code.
Identifier: GO:0006450
Synonyms: regulation of translational accuracy
Parent terms: is a regulation of biological quality
Child terms with annotated genes: aminoacyl-tRNA metabolism involved in translational fidelity (13)
Aspect: biological process
Evidence codes: IBA biological aspect of ancestor; IEA electronic annotation; IMP mutant phenotype

Genes annotated directly (2):
- AT5G60590 (DHBP synthase RibB-like alpha/beta domain-containing protein): involved in, IBA
- AT5G62030 (diphthamide synthesis DPH2 family protein): involved in, IMP PMID:35817801

Genes annotated directly: involved in, IEA (4):
AT3G11450, AT5G06110, maMYB, AT4G32915

Further genes annotated to more specific terms (13):
OVA2, AT1G09620, ALATS, TWN2, AT4G10320, EMB2247, AT4G18460, GEK1, AT3G23145, AT4G16510, EMB1030, EMB2369, AT1G44835
